Organism: Macaca mulatta
Source: Gene Ontology annotations
Aspect: biological process
Evidence codes: IBA biological aspect of ancestor; IEA electronic annotation

Genes annotated directly (5):
- FIGNL1 (fidgetin like 1): involved in, IEA
- KIF21A (kinesin family member 21A): involved in, IEA
- MAP1A: involved in, IBA
- MAP1B: involved in, IBA
- MAP1S: involved in, IBA

Further genes annotated to more specific terms (26):
NAV3, GAS2L2, CLASP2, CLASP1, CAMSAP3, TAOK1, AURKB, BMERB1, APC, CKAP2, CAMSAP2, KATNB1, ARHGEF2, GAS2L1, APC2, CIB1, MAP4, TPX2, SPAST, MAPT, CAMSAP1, ATXN7, HDGFL3, TTBK2, STMN2,
MAP2

GO term: regulation of microtubule depolymerization
Any process that modulates the frequency, rate or extent of microtubule depolymerization.
Identifier: GO:0031114
Synonyms: regulation of microtubule disassembly
Parent terms: is a regulation of microtubule polymerization or depolymerization; is a regulation of protein depolymerization; is a regulation of supramolecular fiber organization
Regulates: regulates microtubule depolymerization
Child terms with annotated genes: negative regulation of microtubule depolymerization (24); positive regulation of microtubule depolymerization (4)
